# Brown adipogenic precursor cell, Adipose tissue

Organism: Homo sapiens
Source: CellMarker 2.0
Tissue: Adipose tissue
Condition: normal

Marker genes (1):
- EBF2 (EBF transcription factor 2): experiment (PMID 25197048)

Papers: Ebf2 is a selective marker of brown and beige adipogenic precursor cells. Proceedings of the National Academy of Sciences of the United States of America 2014 (PMID 25197048)
